Organism: Mus musculus
Source: Gene Ontology annotations
Aspect: biological process
Evidence codes: IDA direct assay; IMP mutant phenotype

Genes annotated directly (6):
- Neurod4 (neurogenic differentiation 4): involved in, IDA PMID:11861467
- Foxn4 (forkhead box N4): involved in, IMP PMID:15363391
- Ikzf1 (IKAROS family zinc finger 1): acts upstream of or within, IDA PMID:25654255
- Neurod1 (neurogenic differentiation 1): involved in, IDA PMID:11861467
- Rorb (RAR-related orphan receptor beta): involved in, IMP PMID:23652001
- Ptf1a (pancreas specific transcription factor, 1a): involved in, IMP PMID:17075007

GO term: amacrine cell differentiation
The process in which a relatively unspecialized cell acquires specialized features of an amacrine cell, an interneuron generated in the inner nuclear layer (INL) of the vertebrate retina. Amacrine cells integrate, modulate, and interpose a temporal domain in the visual message presented to the retinal ganglion cells, with which they synapse in the inner plexiform layer. Amacrine cells lack large axons.
Identifier: GO:0035881
Synonyms: amacrine neuron differentiation
Parent terms: is a central nervous system neuron differentiation; part of neural retina development
